Organism: Mus musculus
Source: miEAA, miRBase Cluster precursor

microRNAs (2):
mmu-mir-30a, mmu-mir-30c-2

microRNA set: chr1 23272269 23291784
